# GOBP_REGULATION_OF_CELL_PROJECTION_SIZE

Organism: Homo sapiens
Source: MSigDB 2026.2.Hs, GO biological process

regulation of cell projection size

Members (8):
CDHR2, CDHR5, EZR, PLS1, TWF2, USH1C, VIL1, WNT7B

Exact source: GO:0032536
